immune response-inhibiting cell surface receptor signaling pathway
Canis lupus familiaris, Gene Ontology annotations

The series of molecular signals initiated by an extracellular ligand binding to a receptor on the surface of the target cell capable of inhibiting an immune response.

Identifier: GO:0002767
Synonyms: immune response-inhibiting cell surface receptor signalling pathway
Parent terms: is a immune response-inhibiting signal transduction; is a immune response-regulating cell surface receptor signaling pathway
Child terms with annotated genes: natural killer cell inhibitory signaling pathway (2)
Aspect: biological process
Evidence codes: IBA biological aspect of ancestor

Genes annotated directly: involved in, IBA (8):
LOC611446, GP6, A0A8I3MLE4, LOC484309, LAIR1, A0A8I3RS37, A0A8I3RS62, LOC484306

Further genes annotated to more specific terms (2):
- LOC106557878 (uncharacterized LOC106557878)
- CLEC12B (C-type lectin domain family 12 member B)
